ubiquitin-modified protein reader activity
Mus musculus, Gene Ontology annotations

A molecular adaptor recognizes and binds a target protein containing a ubiquitination modification and brings the target protein into contact with another protein to allow those proteins to function in a coordinated way.

Identifier: GO:0140036
Synonyms: ubiquitin-dependent protein binding
Parent terms: is a ubiquitin-like protein reader activity
Child terms with annotated genes: ubiquitin-modified histone reader activity (7)
Aspect: molecular function
Evidence codes: IBA biological aspect of ancestor; IDA direct assay; IEA electronic annotation; ISO sequence orthology; ISS sequence or structural similarity

Genes annotated directly (9):
- Ankrd13b (ankyrin repeat domain 13b): enables, ISS; IBA; IEA; ISO
- Faap20 (Fanconi anemia core complex associated protein 20): enables, ISS; ISO
- Vcp (valosin containing protein): enables, IEA; ISO
- Dnajb2 (DnaJ heat shock protein family (Hsp40) member B2): enables, IEA; ISO
- Plaa (phospholipase A2, activating protein): enables, IBA
- Ankrd13d (ankyrin repeat domain 13 family, member D): enables, ISS; IBA; IEA; ISO
- Sqstm1 (sequestosome 1): enables, IDA PMID:25723488; ISS; IEA; ISO
- Hgs (HGF-regulated tyrosine kinase substrate): enables, IDA PMID:11916981
- Ankrd13a (ankyrin repeat domain 13a): enables, ISS; IBA; IEA; ISO

Genes annotated directly: enables, ISS; IEA; ISO (4):
Fan1, Pex1, Pex6, Riok3

Further genes annotated to more specific terms (7):
Ccdc38, Dnajc2, Jarid2, Rnf169, Trp53bp1, Uimc1, Usp15
